GO term: ectoderm development
Species: Mus musculus
Database: Gene Ontology annotations
Description: The process whose specific outcome is the progression of the ectoderm over time, from its formation to the mature structure. In animal embryos, the ectoderm is the outer germ layer of the embryo, formed during gastrulation.
Identifier: GO:0007398
Parent terms: is a tissue development; is a animal gross anatomical part developmental process
Child terms with annotated genes: ectoderm formation (5); ectodermal cell differentiation (6)
Aspect: biological process
Evidence codes: IMP mutant phenotype; ISS sequence or structural similarity

Genes annotated directly (11):
- Nf2 (neurofibromin 2): acts upstream of or within, IMP (results in development of extraembryonic ectoderm) PMID:9171370
- Zbtb17 (zinc finger and BTB domain containing 17): acts upstream of or within, IMP PMID:14560010
- L3mbtl2 (L3MBTL2 polycomb repressive complex 1 subunit): acts upstream of or within, IMP (occurs in embryo ectoderm) PMID:22770845
- Amer2 (APC membrane recruitment 2): involved in, ISS
- Elf5 (E74-like factor 5): acts upstream of or within, IMP (results in development of extraembryonic ectoderm) PMID:15829518
- Epb41l5 (erythrocyte membrane protein band 4.1 like 5): acts upstream of or within, IMP PMID:18794329
- Bmpr1a (bone morphogenetic protein receptor, type 1A): acts upstream of or within, IMP (results in development of surface ectoderm) PMID:15136139
- Shh (sonic hedgehog signaling molecule): acts upstream of or within, IMP PMID:11118883
- Ctnnb1 (catenin beta 1): acts upstream of or within, IMP (results in development of embryo ectoderm) PMID:8582267
- Hesx1 (homeobox gene expressed in ES cells): acts upstream of or within, IMP PMID:10882526; IMP (part of forebrain development) PMID:10882526
- Grhl3 (grainyhead like transcription factor 3): acts upstream of or within, IMP (results in development of neural tube) PMID:14608380

Further genes annotated to more specific terms (7):
- Erf (Ets2 repressor factor)
- Ets2 (Ets proto-oncogene 2, transcription factor)
- Foxa2 (forkhead box A2)
- Itga6 (integrin alpha 6)
- Lhx1 (LIM homeobox protein 1)
- Pou5f1 (POU domain, class 5, transcription factor 1)
- Vps52 (VPS52 GARP complex subunit)
